Kinase: INSR (insulin receptor)
Species: Homo sapiens
Database: KEA3, prePPI library
Content: binding partners predicted by PrePPI

Interacting proteins (1314):
NEK1, CDK9, LAMA5, PPP1R2B, ALMS1, MAPK4, CUL3, MYLK2, NPHP1, TRIM21, CAMKK2, MYC, NUMA1, PPP5C, GDF11, FLNA, RPS6KA1, AKT3, PARD6G, GLI1, PRKAR2A, GABPB2, PDX1, CAMK2G, IL1RAPL1,
CCL11, SNX27, NHERF1, MAP4K3, NOS2, TAOK3, COL1A1, LRP2, ROR1, PRPF19, STIM2, SUPT6H, SORBS1, NEUROG1, PRKD3, TTBK2, ILDR1, CAMP, DBNL, COLGALT1, CRKL, IFNG, GNE, CXCR4, THY1,
TNS3, PDLIM5, NOS3, LIFR, GIP, PPP2R5C, PARD6B, FFAR1, NEUROD1, NUAK2, CYBB, CABLES1, GRIN1, LAMA2, TLK1, EGFLAM, HHEX, PPP1R2, SEPTIN11, PTEN, IRS1, PILRA, PDGFB, MAP3K13, NDFIP2,
MYBPC3, HMGA1, NIBAN1, WDTC1, SBF2, ERN1, WNK1, INSRR, MAP2K4, ITGAV, SMURF1, GRB2, ANGPTL3, HERPUD2, ENG, INS, ARRB1, PRKAG1, NFKBIL1, MAP3K5, FES, MASP1, PON2, PPP1R3A, NBR1,
KDM6B, RNF180, PKMYT1, KHDRBS1, ILK, MKNK2, PRKACG, NFKB1, DOK1, HSPB7, ADRB2, SUMO2, RUNX1T1, EPHB2, PTK6, SRPK1, PRKD1, CYB5R4, TBCK, CDK5, TNK2, ECT2, GAPDHS, STK35, NOTCH3,
TAF11, VTN, CBL, FBXO43, RTN4, EIF2AK4, DMBX1, BECN1, PDIK1L, PRKAA2, YWHAB, IGF1, ACVR1B, CDK4, PACSIN1, CD8A, ANGPT2, ACVR1C, DCLK1, FOXA1, PRKCE, KMT2D, FLT3, CDH2, TNFRSF11A,
EPHB4, RXRA, FGF2, MYO3A, MAP4K4, DOCK7, MAP3K21, SH3RF1, TYK2, PRSS8, PTPRU, DRD3, PAK3, NEK10, PTPRE, CDC7, AURKC, MSX2, SNX1, CDKN2B, CASP10, FABP1, AR, NLGN1, NFKBIA,
EPHB1, KCNJ11, IDE, PLA2G1B, DYNLL1, GPAM, CAMK1, ACP1, MXRA8, ADRA2A, DBH, RPS6KA4, NCS1, CLK4, AGAP4, CCND1, BCL10, VAPB, PEX5, PRG3, CFLAR, CCL2, HSP90AB1, ITGA1, CD55,
CDK11B, DUOX1, ASZ1, BUB1B, MYH2, MRE11, AGT, MNX1, ARX, GRK3, LATS2, MTMR2, GPA33, MATK, NCAM1, GLI2, FGFR1, CYBA, HSP90AA1, NTRK1, SH2B1, CREB3L2, IL9R, PKIG, ERBB3,
AKT1, FUT7, BACE2, EPOR, PHKA1, ACVR1, MELK, COLGALT2, IGF2R, DRD4, CD79B, AGAP2, ZNF106, DUSP7, B4GAT1, XRCC5, POT1, ROS1, KAZALD1, GRK6, SRMS, NEK3, PRKD2, DLG1, INSM1,
FOXA3, CSF2, AURKB, MAPK8IP1, ERBB4, RPSA, TRIM24, CCNE1, TGM2, ADAM10, RSF1, YWHAH, NEK2, MERTK, PKIA, CDK5R1, SP1, PRDX2, SLIT1, ERRFI1, VSX2, EIF2AK1, SGK3, STK38, TP53,
SLC11A2, NEDD4L, NCF1, CD28, CDK10, CCND3, ACER2, GRB14, PYGO2, CCNG1, TP63, CD74, D2HGDH, DUSP1, MAS1, EPHA7, HDAC4, IRF7, ASAP1, EPM2A, THOC1, SH2B2, CLTC, CASP3, EFNA1,
IL26, APPL1, ANKRD17, PPP1R3D, BARHL2, ITGA2, WDR48, LDLRAP1, TRIM72, PTK2B, HMGB2, SUMO1, UBD, PRKCG, ABI2, BCL2L1, SOCS7, PRKACA, PRKCH, STXBP4, CDK7, PHIP, CLEC7A, CXCL10, ITSN1,
OGA, MAP3K2, GNAI2, FEM1B, VAV3, PTPRN, SEMA4F, FCER1A, GAB2, PLXNA1, KLF2, HNF1A, HNF1B, CAMKV, TEC, UQCRC1, APBB2, CCDC88A, CSNK2A2, EPO, OXSR1, SGSM3, RIPK1, PDGFA, DGKZ,
BMPR1A, LAMA4, TNKS, TRIB2, FGR, LMNA, ITCH, ADIPOQ, MAP4K2, MAPK8IP3, ESR2, ITGA8, HLCS, GLYR1, GHR, ACTB, CCL24, GRAP, ACTN2, BTC, DMRT1, SCYL3, CSNK1E, CD81, MYH4,
ATM, HIPK1, FOXO1, MAP2K7, APC, USP16, SIK3, CIZ1, WEE1, RHOB, PRKAB1, TAP2, AKT2, SYK, TCAP, ELANE, SQSTM1, ATIC, STK25, ESR1, MAP2K5, PCNA, DDR1, CXCL16, MMS19,
HRAS, TNFSF11, KIF5A, AXL, PPP1R2P1, PTGDR, MAP2K1, KDR, DUSP6, ITGA5, PPP2CA, RIPK2, EPS8, EDN3, PILRB, SLC11A1, RELN, C5, FRK, GATA5, FGF9, PEBP1, PTPRB, PACSIN3, THBS1,
GYG1, PPARA, PRKN, PCDH12, RNF6, RPGRIP1L, CCND2, TRPV5, WNK2, COQ8A, PLCB1, CCN2, TPO, EIF4EBP2, ARF6, PFKP, GPX3, IGSF10, RAC2, MAT2B, JPH3, NOTCH2, NRDC, NR0B2, SYNCRIP,
FKBP1B, PPP1CB, E4F1, KCNH7, PEX14, L1CAM, PTPN2, NGF, HGF, TNIK, TRAF5, HR, INPP5D, VAV2, AKTIP, TGFBR2, CYTH3, GRIN2B, NCOR2, GCH1, CATSPER1, USP7, ALDH2, CA9, ACAP1,
TRIB3, SMARCA2, MYCBP2, DYRK1A, NLRP12, SELE, CRACR2A, PRKAG2, HACD3, STRADB, CAV3, PPP1R3B, EDN1, SNCA, NUMBL, NFE2L2, PFKFB1, PPP1CC, CAMK2A, PXK, MPZL1, PHLDA3, ZAP70, RPS6KB1, MCL1,
LRRK2, RBM19, CDH4, RARA, PTPN12, STAT5A, PML, IKBKB, KLRK1, HIPK2, NCK2, CALCOCO2, SPTAN1, CRK, PCBD2, NKX2-2, PTPN3, BHLHA15, GAA, CACNA1E, PLA2G4A, CDKL2, CD86, POU2F3, F3,
LYVE1, BSG, MASTL, NTN1, PKDCC, PRKACB, GSK3A, SNX6, NUAK1, MAPK1, PRDX3, RASA1, CD80, CLTCL1, DSCAM, NEK9, MAPK10, ROCK1, RPL6, IKBKE, MGAM, WWP2, TFRC, NKX3-1, PARP1,
A2M, BLK, ADORA2A, ICAM1, BDKRB1, SH2D3A, TNK1, CIT, PARD6A, FUT8, CDH1, PIM3, CNTFR, CTNND1, RCC1, BCOR, CACNA1G, RPS6KA5, IGF1R, ALPK3, SNX4, SOCS3, EPHA3, EGFR, ADNP,
CD200R1, NODAL, HDAC1, INHBA, COLEC12, LATS1, ITGB1BP1, ERN2, AHSG, RAF1, PLG, GOPC, THRA, CDKN2A, SRD5A1, GCK, PTGS2, FGF21, AQP1, CDC42BPB, BAZ1B, PRKCI, CD48, JPH2, SPP1,
PRKAR1B, ALB, NKX2-6, PIK3R1, EPHA4, RPS6KA6, PPP1R13B, MUL1, AURKA, MAP1B, SH3PXD2B, ALK, CDK3, LEP, FLT1, RAB26, PRKCA, TARDBP, AMOT, PFKL, MLXIPL, LYN, ITGA6, PLK1, SCRIB,
SKI, MAP3K14, CCL5, YWHAQ, CBLB, VPREB3, RAD9A, CD4, PDSS1, RET, HTATSF1, MAPKAPK2, ACTN4, EPHB3, MAST3, CDK6, SOCS1, PPARGC1B, DCN, FRMPD4, CACNA1A, APBB1, SCUBE3, NCK1, NOXO1,
PDSS2, BAIAP2, MOK, THOC7, MAST2, RHOQ, STK32B, BIRC2, STK32C, PHKA2, TONSL, C2CD3, IL1R1, SOX9, ASGR1, RPS6KA3, WFS1, C3, MYH8, VAV1, FGF19, CDK18, CARTPT, VDR, CDKL1,
MAP2K3, ROR2, EIF2AK2, CDKN1C, CSGALNACT1, BMX, FGFR4, EPB41L5, NR0B1, CEBPA, CSNK2A3, STAT5B, KCNH2, USF1, UACA, IL31RA, MAP3K7, PARVA, MAD2L1, ALX4, FGFR2, SUMO3, CDKN2D, NR1H4, STRADA,
LAMA3, GRK4, ABI1, LIMK2, ACVR2A, STAT1, FYN, NKX1-1, YWHAZ, JAK1, TNF, LRRK1, MAP3K11, FNDC3B, IFNB1, CDA, MYLK, CDK2, BDKRB2, HCLS1, ESPN, JPH4, GCHFR, MSN, PRLR,
NTN4, CAMK2B, FOS, TGM3, NPR1, STUB1, PTPRA, PPARG, SHH, RACK1, TBK1, MAPT, RHOA, TGFA, MAP2K2, TNNC1, STK24, ADIPOR2, PSEN2, SLIT2, ONECUT1, MDM2, ONECUT2, NKX6-1, SOX2,
GAK, PRKDC, TRAF6, PDE5A, STK4, FGF7, MET, TRIB1, SKIL, CDC42BPG, FER, GABRA6, PTPRK, MAP4K1, KALRN, IGFBP7, SMAD7, MAPK8, EZR, SMARCB1, GIT1, HIPK3, MAPK3, ITGA4, SESTD1,
CDK14, PRKCQ, IRAK1, BARD1, BAD, ITGB5, TXNIP, RB1, TGIF2, PPP2R1A, NFKBIB, NUMB, GAB1, IL12RB2, ROCK2, MED1, BMP2, PEA15, CREBBP, HCK, ADRA1B, EPHB6, SOCS4, PTPRO, FEM1A,
MAP4K5, ITGB3, VRK3, CSNK1A1, PIK3CA, ENPP1, CENPE, FOXO4, PRKCD, SLC8A1, NOXA1, EPHA8, MAP3K12, EPHA5, RBP4, HLX, MYOD1, CTNNB1, BRCA1, C1QTNF2, EGF, BRAF, NECTIN2, NPM1, CHST13,
FOXL2, BMP7, STAT3, MYO16, TSC2, FOXC2, MIXL1, PIK3R3, SMAD9, FURIN, MC1R, MIA3, ABL2, MAST4, APP, DAG1, HEPACAM, MSX1, CLEC4M, JADE1, ITLN1, THOC6, SHC1, YWHAE, FLT4,
TCF7L2, PIM1, CSNK2A1, ITGA11, LMTK3, DUOX2, GYS2, HCFC1, RPS6KB2, DPYS, CAMK2D, NRCAM, AGAP1, FGFRL1, TGFBR1, LCK, TAF1, ZDHHC17, ABL1, CD44, PDPK1, CSNK1G2, ELAVL1, IL27RA, PTPRM,
TBX20, MAP3K10, VRK2, MAPK8IP2, TERF1, MADD, GLI3, INPP5K, NUSAP1, DYRK2, IGFBP3, ERBB2, CD209, CAPN10, CDKN1B, PAFAH1B1, ITGB2, DGKI, IL2, TRIM25, MAP3K6, SUMO4, ALYREF, MAPK7, NKX2-3,
EREG, CCNG2, PTPN6, SORBS3, PKN3, CLNK, ANG, ITK, HSPG2, EPHA2, SH3D19, MARK4, RAC1, LTK, MUSK, PTPRT, LMTK2, EIF4EBP1, HS3ST5, PDGFC, MIB2, MBL2, B3GNT8, CFTR, PTPN1,
HERPUD1, SSRP1, DOK4, CCL1, DLGAP5, SRY, TAOK2, TGFBR3, BIRC3, HOXA13, CLK3, PIK3C2B, HIF1A, PTPRF, VCAM1, GABPB1, CALR, TTK, MAP3K20, CD7, PPP1R3E, PDGFRB, ABI3, ABTB2, CSGALNACT2,
NIPBL, RBPJ, CABLES2, L3MBTL1, AGTR2, SMARCC1, DSE, GCLC, SOCS2, DHH, GRK1, PRKCB, KSR1, STAT6, ADRA2B, PSIP1, CEACAM1, GRK2, IL6ST, NOTCH4, NR3C1, JUP, SIK1, CD226, IRAK3,
OSMR, BMPR1B, ARPP19, PLEKHA1, CMAS, NCF1B, APOA5, PIK3R2, CCNA2, TLR2, SLC2A4, IL22RA2, IL4R, MAVS, TLR4, NOS1, GRK5, TEK, GIT2, CTLA4, INPPL1, PTGES3, INVS, FRS2, SMAD3,
CCNY, ULK1, PTPRJ, PXDN, BARX1, MAP2K6, CDK13, CYTH2, LILRB1, FN1, SBK1, TLR7, MST1R, NEK4, CHEK1, LBP, DMRT2, CISH, EPHA6, BCL2, LIMK1, ACE2, F7, DOC2B, SSTR5,
PTK2, CASP6, HOXA5, INSR, CCNA1, JAK2, HBEGF, ITPR3, SRC, SMAD1, LIF, IL6, CLU, TRIM28, PIM2, BTK, YES1, PPP1R3C, FADD, PLCG1, TAP1, OPRD1, NEK11, BMPR2, BCAR1,
JAK3, MIB1, AATF, MSTN, MAPK15, PTPRQ, SOCS5, CHUK, PLXNA3, NOTCH1, CSNK1D, DCLK2, PAK2, PON1, ACP5, CD8B, PDGFRA, IRX4, AXIN1, IHH, PLCG2, PTPRG, CHD7, PKN1, LDHA,
TEAD1, TNKS2, TLR3, NRG1, SMAD2, NR5A1, TFAP4, ITGB1, MAP3K1, PPP1CA, KRT31, GRB10, IL1A, DCC, GSK3B, CCNB1, TCF3, GRB7, DRD2, IGBP1, TMEM17, WWC1, AASS, IRAK2, NUB1,
EPHA10, PROX1, ATR, RPH3AL, RPS6KA2, TNFRSF1A, CLCN2, VEGFB, ALDOC, IBTK, ATXN1, LMTK1, NECTIN1, CDKN1A, G6PC1, UBE2B, RRM2, CRYAA, PIN1, NF2, TP73, PHKG1, STK11, MAPK12, HEY2,
PLPP3, TBX5, TIE1, VHL, IGFBP1, SNX2, SEMA3F, CILK1, NECAB3, MINK1, ACR, PRKAA1, DOK5, SNX17, RABGAP1, AGAP3, PSMD10, CNKSR3, CADM1, MAPKAPK5, FGFR3, NEDD4, OXT, JPH1, NRP1,
PAK1, ARNT, CSF1R, TRAF4, FOXA2, GTSE1, AREG, ACVR2B, SMAD5, MAP3K3, CDK11A, CASP8, CACNB4, CHRNB2, ATP7A, MOS, EP300, DERL1, GIMAP5, STIM1, ADRA2C, MTPN, LAMC1, HERC2, PTPRC,
KCND2, IRS2, FOXM1, PLK4, PTPN11, ILDR2, PXDNL, PINK1, INHA, CAV1, TFG, TTN, ADAM9, HOMER1, HRH1, PIK3CB, ARRB2, MAP3K9, PLEK, NEK6, DUSP3, DDAH2, SLK, CDK1, IL10,
WT1, TERF2, KIT, LEPR, NLK, BIRC5, SRPK2, HNF4A, IL12RB1, MEN1, PRKAG3, PLK2, ANAPC2, GYG2, PRSS2, POMK, WWP1, TLR5, YWHAG, BUB1, CSK, RNF41, FKBP1A, AMHR2, MARK2,
SH2D3C, EIF2AK3, HDAC6, UHMK1, HGS, DDR2, IL1B, NCOR1, MAP3K4, XRCC6, NTRK2, CDK12, DUSP16, SMAD6, BABAM1, PAK4, NEXN, PLXND1, CTSG, RELA, ASB1, SOX4, DGKD, MAPK9, SIK2,
CERT1, NKX2-5, NEBL, PTX3, IGF2, LNX1, TP53RK, FOXO3, F10, TLK2, RBM38, ABHD5, DNAJB2, CDKN2C, MYLIP, NCF2, CDKL5, CCKAR, CCNF, GYS1, IL6R, GBE1, AGRN, STK39, LINGO1,
CAMK1D, PHKG2, ARF1, GATA4, VRK1, EPHA1, C9, CCL26, NTRK3, NBN, FABP4, CXADR, RPS6, PPARGC1A, PRSS3, IGSF8, DCTPP1, ISLR2, JUN, EXTL3, ZDHHC13, SOCS6, B2M, TSSK6, RORA,
CD2AP, VSIG4, ACOT13, LIG4, ARHGAP26, AMH, SFN, KCNH6, PRKCZ, MTOR, NFKBID, CLK1, TRAF2, ACVRL1
